# intestinal degeneration

Organism: Caenorhabditis elegans
Source: WormBase phenotype annotations

Animals exhibit degeneration of the intestine, compared to control animals.

Genes whose perturbation gives this phenotype (25):
- his-31 (Histone H4): (RNAi) WBPaper00041065
- elo-3 (Putative fatty acid elongase 3): (RNAi) WBPaper00041065
- crt-1 (Calreticulin): (RNAi) WBPaper00041065
- vps-37 (VPS37 C-terminal domain-containing protein): (RNAi) WBPaper00041065
- rpl-10a (Large ribosomal subunit protein uL1): (RNAi) WBPaper00041065
- his-64 (Histone H4): (RNAi) WBPaper00041065
- rbm-28 (RRM domain-containing protein): (RNAi) WBPaper00041065
- arf-6 (ADP-ribosylation factor 6): (RNAi) WBPaper00041065
- his-60 (Histone H4): (RNAi) WBPaper00041065
- cap-2 (F-actin-capping protein subunit beta): (RNAi) WBPaper00041065
- eif-2Balpha (Translation initiation factor eIF2B subunit alpha): (RNAi) WBPaper00041065
- nmtn-1 (CTLH domain-containing protein;WD_REPEATS_REGION domain-containing protein): (RNAi) WBPaper00041065
- eif-2gamma (protein-synthesizing GTPase): (RNAi) WBPaper00041065
- his-46 (Histone H4): (RNAi) WBPaper00041065
- nfyc-1 (Nuclear transcription factor Y subunit nfyc-1): (RNAi) WBPaper00041065
- wwp-1 (E3 ubiquitin-protein ligase wwp-1): (RNAi) WBPaper00041065
- disl-2 (DIS3-like exonuclease 2): (RNAi) WBPaper00041065
- cpl-1 (Cathepsin L-like): (RNAi) WBPaper00041065
- his-56 (Histone H4): (RNAi) WBPaper00041065
- srpa-72 (Signal recognition particle subunit SRP72): (RNAi) WBPaper00041065
- rpoa-49 (RNA polymerase I associated factor, A49-like protein): (RNAi) WBPaper00041065
- exos-3 (Exosome complex component RRP40): (RNAi) WBPaper00041065
- hsp-4 (Endoplasmic reticulum chaperone BiP homolog;Heat shock 70 kDa protein D): (RNAi) WBPaper00041065
- Y71F9AL.12 (DUF3306 domain-containing protein;Increased recombination centers protein 6;Pre-rRNA-processing protein TSR2 homolog;UAE_UbL domain-containing protein): (RNAi) WBPaper00041065
- rabr-2 (Ras-related protein Rab-44): (RNAi) WBPaper00041065

Identifier: WBPhenotype:0002428
Parent terms: is a intestinal morphology variant
